# Anti-side-chain cleavage enzyme antibody positivity

Organism: Homo sapiens
Source: Human Phenotype Ontology gene annotations

The presence of autoantibodies (immunoglobulins) in the serum that react against cytochrome P450 cholesterol side-chain cleavage enzyme (P450scc), which is encoded by CYP11A1 cytochrome P450 family 11 subfamily A member 1 (Gene ID:1583).

Genes with this phenotype in their diseases (1):
- AIRE (autoimmune regulator): Autoimmune polyendocrinopathy type 1 (ORPHA:3453, frequent); autoimmune polyendocrine syndrome type 1 (OMIM:240300, 1/1)

Identifier: HP:0034055
Synonyms: Anti-P450scc
Parent terms: is a Autoimmune antibody positivity
